Organism: Rattus norvegicus
Source: Rat Genome Database Pathway Ontology annotations
Evidence codes: IMP mutant phenotype; ISO sequence orthology

Genes annotated directly (8):
- Bid (BH3 interacting domain death agonist): ISO PMID:17403612; ISO PMID:19961901
- Casp3 (caspase 3): ISO PMID:17403612; ISO PMID:19961901
- Casp7 (caspase 7): ISO PMID:19961901
- Casp8 (caspase 8): ISO from PID; ISO PMID:17403612; ISO PMID:19961901
- Cflar (CASP8 and FADD-like apoptosis regulator): ISO from PID; ISO PMID:17403612; ISO PMID:19961901
- Fadd (Fas associated via death domain): ISO from PID; ISO PMID:17403612; ISO PMID:19961901
- Tnfrsf10b (TNF receptor superfamily member 10b): IMP PMID:19934367; ISO from PID; ISO PMID:17403612; 1 more
- Tnfsf10 (TNF superfamily member 10): IMP PMID:19385008; ISO from PID; ISO PMID:17403612; 1 more

Genes annotated directly: ISO from PID (20):
Chuk Dap3 Ikbkb Ikbkg Map2k4 Map3k1 Mapk1 Mapk3 Mapk8 Pik3ca Pik3cb Pik3cd Pik3r1 Pik3r2 Pik3r3 Ripk1 Smpd1 Tnfrsf22 Tradd Traf2

Pathway: Trail mediated signaling pathway
Trail-mediated signaling leads to apoptosis via assembly of the DISC complex (Death-Inducing Signaling Complex) downstream of its receptors.
Identifier: PW:0000682
Parent terms: is a extrinsic apoptotic pathway; is a tumor necrosis factor superfamily mediated signaling pathway
